Organism: Mus musculus
Source: miEAA, miRPathDB GO Molecular function mature

microRNAs (1):
mmu-miR-31-5p

microRNA set: alpha-glucosidase activity
